Organism: Danio rerio
Source: Gene Ontology annotations
Aspect: molecular function
Evidence codes: IBA biological aspect of ancestor; IEA electronic annotation

Genes annotated directly (1):
- dnmt1 (DNA methyltransferase 1): enables, IEA; IBA

Genes annotated directly: enables, IEA (4):
- dnmt3aa (DNA methyltransferase 3 alpha a)
- dnmt3ab (DNA methyltransferase 3 alpha b)
- dnmt3ba (DNA methyltransferase 3 beta, duplicate a)
- dnmt3bb.2 (DNA methyltransferase 3 beta, tandem duplicate b.2)

GO term: DNA (cytosine-5-)-methyltransferase activity
Catalysis of the reaction: a 2'-deoxycytidine in DNA + S-adenosyl-L-methionine = a 5-methyl-2'-deoxycytidine in DNA + H+ + S-adenosyl-L-homocysteine.
Identifier: GO:0003886
Parent terms: is a S-adenosylmethionine-dependent methyltransferase activity; is a DNA-methyltransferase activity
Child terms with annotated genes: DNA (cytosine-5-)-methyltransferase activity, acting on CpG substrates (2)
